Organism: Homo sapiens
Source: Enrichr library PFOCR Pathways 2023
Set type: genes read from a pathway figure of a published paper
Resource: https://pfocr.wikipathways.org/

Genes (20):
BMX, CD79B, LYN, ERBB4, CD19, JUN, BCR, BLNK, TXK, ITK, JAK3, SYK, TEC, BTK, CD79A, EGFR, FOS, CARD11, BLK, ERBB2

Set: PMC5611863 F1
Study: PMC5611863
